GO term: catecholamine biosynthetic process
Species: Drosophila melanogaster
Database: Gene Ontology annotations
Description: The chemical reactions and pathways resulting in the formation of any of a group of physiologically important biogenic amines that possess a catechol (3,4-dihydroxyphenyl) nucleus and are derivatives of 3,4-dihydroxyphenylethylamine.
Identifier: GO:0042423
Synonyms: catecholamine anabolism; catecholamine biosynthesis; catecholamine formation; catecholamine synthesis
Parent terms: is a catecholamine metabolic process; is a catechol-containing compound biosynthetic process; is a biogenic amine biosynthetic process
Child terms with annotated genes: dopamine biosynthetic process (5)
Aspect: biological process
Evidence codes: IEA electronic annotation

Genes annotated directly (1):
- ple (pale): involved in, IEA

Further genes annotated to more specific terms (4):
- Ddc (Dopa decarboxylase)
- Hn (Henna)
- t (tan)
- Trhn (Tryptophan hydroxylase neuronal)
